lissencephaly 6
Homo sapiens, Alliance of Genome Resources disease annotations

A microlissencephaly characterized by severe microcephaly, developmental delay, lissencephaly, pachygyria, and hypoplasia of the corpus callosum that has material basis in homozygous or compound heterozygous mutation in the KATNB1 gene on chromosome 16q21.

Identifier: DOID:0112236
Synonyms: KATNB1-RELATED CONDITION; LIS6; lissencephaly 6 with microcephaly
Parent terms: is a autosomal recessive disease; is a microlissencephaly; is a microcephaly
Evidence codes: IAGP association of genotype and phenotype

Associated genes (1):
- KATNB1 (katanin regulatory subunit B1): implicated, IAGP
